Organism: Rattus norvegicus
Source: Rat Genome Database disease ontology annotations
Evidence codes: ISO sequence orthology; ISS sequence or structural similarity

Genes annotated directly (2):
- Crygd (crystallin, gamma D): ISS from MouseDO
- Crygc (crystallin, gamma C): ISO from CTD; ISO from OMIM; ISS from MouseDO

Disease: cataract 2 multiple types
A cataract that has material basis in heterozygous mutation in the CRYGC gene on chromosome 2q33.
Identifier: DOID:0110235
Synonyms: CATARACT 2, COPPOCK-LIKE; cataract 2 multiple types with or without microcornea; Cataract, Coppock-Like; Cataract, Embryonic Nuclear; CCL; CRYGC-RELATED CONDITION
Parent terms: is a autosomal dominant disease; is a cataract
